Organism: Homo sapiens
Source: Enrichr library CellMarker Augmented 2021
Set type: marker genes of a cell type
Resource: http://biocc.hrbmu.edu.cn/CellMarker/

Genes (96):
CLEC4D ADGRG3 CD33 SIGLEC5 SIRPB1 NCF1B SIRPD AIF1 MCEMP1 FCGR1A CD300LB ELANE CEBPE PRAM1 TLR8 S100A12 MNDA CAMP FCN1 LILRA5 RASGRP4 CD244 CLEC12A NCF4 S100A8
CEACAM4 CFP OR52K3P C19orf38 LST1 CLEC12B TIPE2 NFAM1 LGALS12 CD300LF C11orf21 CD300C LILRA3 CSF3R GAPT NFE2 P2RY13 MPO MS4A3 AZU1 VSTM1 RAB44 RGS18 MEFV C1orf162
PROK2 SIGLEC7 CXCR2 HK3 FPR2 LILRA2 TYROBP MYO1F CLC CTSG FUT7 PADI4 FCGR1CP RNASE3 DEFA3 LILRA1 BPI NLRP3 DEFA1B CD300A PRSS57 TREM1 FCER1G FCGR1BP HCK
P2RX1 LILRB2 OSCAR RNASE2 NME8 NCF1C ADGRE3 RETN SPI1 CEACAM3 LAT2 NLRP12 PRTN3 DEFA1 SIRPB2 SIGLEC14 FPR1 LRRC25 SIGLEC22P TSPAN16 DEFA4

Gene list: Eosinophil:Lung
